Disease: hypogonadotropic hypogonadism
Species: Xenopus laevis
Database: Alliance of Genome Resources disease annotations
Description: A hypogonadism characterized by a impaired signalling by gonadotrpin relasing hormone.
Identifier: DOID:0090070
Synonyms: CONGENITAL HYPOGONADOTROPIC HYPOGONADISM; congenital idiopathic hypogonadotropic hypogonadism; hypogonadotropic hypogonadism with or without anosmia; hypogonadotropism; isolated congenital gonadotropin deficiency
Parent terms: is a hypogonadism
Child terms with annotated genes: hypogonadotropic hypogonadism 11 with or without anosmia (2); hypogonadotropic hypogonadism 12 with or without anosmia (1); hypogonadotropic hypogonadism 13 with or without anosmia (1); hypogonadotropic hypogonadism 8 with or without anosmia (2); hypogonadotropic hypogonadism 15 with or without anosmia (2); hypogonadotropic hypogonadism 18 with or without anosmia (2); hypogonadotropic hypogonadism 7 with or without anosmia (5); hypogonadotropic hypogonadism 17 with or without anosmia (2); hypogonadotropic hypogonadism 16 with or without anosmia (2); hypogonadotropic hypogonadism 22 with or without anosmia (2); hypogonadotropic hypogonadism 2 with or without anosmia (2); hypogonadotropic hypogonadism 5 with or without anosmia (2); hypogonadotropic hypogonadism 9 with or without anosmia (2); hypogonadotropic hypogonadism 6 with or without anosmia (2); hypogonadotropic hypogonadism 14 with or without anosmia (1); hypogonadotropic hypogonadism 24 without anosmia (2); hypogonadotropic hypogonadism 19 with or without anosmia (2); hypogonadotropic hypogonadism 23 with or without anosmia (1); hypogonadotropic hypogonadism 21 with or without anosmia (2); Gordon Holmes syndrome (3); Kallmann syndrome (10)
Evidence codes: IEA electronic annotation

Associated genes (4):
- ndnf.L (neuron-derived neurotrophic factor L homeolog): implicated via orthology, IEA based on NDNF (Hsa)
- ndnf.S (neuron-derived neurotrophic factor S homeolog): implicated via orthology, IEA based on NDNF (Hsa)
- tcf12.L (transcription factor 12 (HTF4, helix-loop-helix transcription factors 4) L homeolog): implicated via orthology, IEA based on TCF12 (Hsa)
- tcf12.S (transcription factor 12 (HTF4, helix-loop-helix transcription factors 4) S homeolog): implicated via orthology, IEA based on TCF12 (Hsa)

Further genes annotated to more specific terms (44):
- il17rd.L (interleukin 17 receptor D L homeolog)
- fgf8.L (fibroblast growth factor 8 L homeolog)
- flrt3.L (fibronectin leucine rich transmembrane protein 3 L homeolog)
- anos1.L (anosmin 1 L homeolog)
- fezf1.L (FEZ family zinc finger 1 L homeolog)
- spry4.S (sprouty RTK signaling antagonist 4 S homeolog)
- fgfr1.S (fibroblast growth factor receptor 1 S homeolog)
- sox10.L (SRY-box 10 L homeolog)
- fshb.L (follicle stimulating hormone subunit beta L homeolog)
- hs6st1.L (heparan sulfate 6-O-sulfotransferase 1 L homeolog)
- pnpla6.S (patatin like phospholipase domain containing 6 S homeolog)
- pnpla6.L (patatin like phospholipase domain containing 6 L homeolog)
- gnrhr.L (gonadotropin releasing hormone receptor L homeolog)
- kiss1r.S (KISS1 receptor S homeolog)
- chd7.S (chromodomain helicase DNA binding protein 7 S homeolog)
- fgfr1.L (fibroblast growth factor receptor 1 L homeolog)
- tacr3.L (tachykinin receptor 3 L homeolog)
- chd7.L (chromodomain helicase DNA binding protein 7 L homeolog)
- fshb.S (follicle stimulating hormone subunit beta S homeolog)
- dusp6.S (dual specificity phosphatase 6 S homeolog)
- kiss1r.L (KISS1 receptor L homeolog)
- prokr1.L (prokineticin receptor 1 L homeolog)
- nsmf.S (NMDA receptor synaptonuclear signaling and neuronal migration factor S homeolog)
- sema3a.L (semaphorin 3A L homeolog)
- dusp6.L (dual specificity phosphatase 6 L homeolog)
- fezf1.S (FEZ family zinc finger 1 S homeolog)
- gnrh1.L (gonadotropin releasing hormone 1 L homeolog)
- hs6st1.S (heparan sulfate 6-O-sulfotransferase 1 S homeolog)
- sema3a.S (semaphorin 3A S homeolog)
- lhb.L (luteinizing hormone subunit beta L homeolog)
- prokr1.S (prokineticin receptor 1 S homeolog)
- prok2.S (prokineticin 2 S homeolog)
- wdr11.L (WD repeat domain 11 L homeolog)
- prok2.L (prokineticin 2 L homeolog)
- spry4.L (sprouty RTK signaling antagonist 4 L homeolog)
- sox10.S (SRY-box 10 S homeolog)
- tacr3.S (tachykinin receptor 3 S homeolog)
- rnf216.L (ring finger protein 216 L homeolog)
- flrt3.S (fibronectin leucine rich transmembrane protein 3 S homeolog)
- nsmf.L (NMDA receptor synaptonuclear signaling and neuronal migration factor L homeolog)
- il17rd.S (interleukin 17 receptor D S homeolog)
- anos1.S (anosmin 1 S homeolog)
- kiss1.S (kisspeptin S homeolog)
- fgf8.S (fibroblast growth factor 8 S homeolog)
